congenital stationary night blindness 1G
Homo sapiens, Alliance of Genome Resources disease annotations

A congenital stationary night blindness characterized by autosomal recessive inheritance that has material basis in homozygous mutation in the GNAT1 gene on chromosome 3p21.

Identifier: DOID:0110714
Synonyms: congenital stationary night blindness type 1G; CSNB1G
Parent terms: is a congenital stationary night blindness; is a autosomal recessive disease
Evidence codes: IAGP association of genotype and phenotype

Associated genes (1):
- GNAT1 (G protein subunit alpha transducin 1): implicated, IAGP
